# fatty acid synthase activity

Organism: Homo sapiens
Source: Harmonizome dataset GO Molecular Function Annotations 2023
Set type: molecular function
Association: gene-molecular function associations from curated gene annotations
Measurement: association by literature curation

Catalysis of the reaction: acetyl-CoA + n malonyl-CoA + 2n NADPH + 2n H+ = long-chain fatty acid + n+1 CoA + n CO2 + 2n NADP+. (Gene Ontology, GO_0004312)

Genes (11):
ELOVL7 ELOVL2 FASN ELOVL4 ELOVL1 OXSM MCAT ELOVL3 CBR4 ELOVL5 ELOVL6

Link: http://amigo.geneontology.org/amigo/term/GO:0004312
